# GO0015695 organic cation transport

Organism: Mus musculus
Source: miEAA, miRWalk GO mature

microRNAs (2):
mmu-miR-301b-3p, mmu-miR-136-5p
